sulfate transmembrane transport
Mus musculus, Gene Ontology annotations

The directed movement of sulfate across a membrane.

Identifier: GO:1902358
Synonyms: sulphate transport
Parent terms: is a inorganic anion transport; is a transmembrane transport; is a sulfur compound transport
Aspect: biological process
Evidence codes: IBA biological aspect of ancestor; IDA direct assay; IEA electronic annotation; IMP mutant phenotype; ISO sequence orthology; ISS sequence or structural similarity

Genes annotated directly (17):
- Abcg2 (ATP binding cassette subfamily G member 2 (Junior blood group)): acts upstream of or within, IDA (has input indoxyl sulfate) PMID:30042379
- Racgap1 (Rac GTPase-activating protein 1): involved in, IEA; ISO
- Slc13a1 (solute carrier family 13 (sodium/sulfate symporters), member 1): acts upstream of or within, IDA PMID:10766815 | involved in, IBA; ISO; IEA
- Slc13a4 (solute carrier family 13 (sodium/sulfate symporters), member 4): involved in, IEA
- Slc25a10 (solute carrier family 25 (mitochondrial carrier, dicarboxylate transporter), member 10): involved in, IBA
- Slc26a1 (solute carrier family 26 (sulfate transporter), member 1): acts upstream of or within, IDA PMID:12590734 | involved in, IDA PMID:12217875; IEA; IBA; ISO
- Slc26a10 (solute carrier family 26, member 10): involved in, IBA
- Slc26a11 (solute carrier family 26, member 11): involved in, IEA; ISS; IBA; ISO
- Slc26a2 (solute carrier family 26 (sulfate transporter), member 2): involved in, IMP PMID:24302720; IEA; ISS; IBA; 1 more
- Slc26a3 (solute carrier family 26, member 3): involved in, IEA; IBA
- Slc26a4 (solute carrier family 26, member 4): involved in, IEA; IBA
- Slc26a5 (solute carrier family 26, member 5): involved in, IEA; IBA
- Slc26a6 (solute carrier family 26, member 6): involved in, IDA PMID:12119287; IMP PMID:16532010; IDA PMID:12217875; IEA; 2 more
- Slc26a7 (solute carrier family 26, member 7): involved in, IDA PMID:15591059; IBA; IEA; ISO
- Slc26a8 (solute carrier family 26, member 8): involved in, ISS; IBA; IEA; ISO
- Slc26a9 (solute carrier family 26, member 9): involved in, IBA
- Ucp2 (uncoupling protein 2 (mitochondrial, proton carrier)): involved in, IEA
